Organism: Gallus gallus
Source: Gene Ontology annotations
Aspect: cellular component
Evidence codes: IBA biological aspect of ancestor; IEA electronic annotation

Genes annotated directly (1):
- SYCP1 (synaptonemal complex protein 1): is active in, IBA | located in, IEA

Genes annotated directly: located in, IEA (6):
- TRIP13 (thyroid hormone receptor interactor 13)
- TCFL5 (transcription factor like 5)
- H2AX (H2A.X variant histone)
- HSPA2 (heat shock protein family A (Hsp70) member 2)
- TOPBP1 (topoisomerase (DNA) II binding protein 1)
- RPA1 (replication protein A1)

GO term: male germ cell nucleus
The nucleus of a male germ cell, a reproductive cell in males.
Identifier: GO:0001673
Synonyms: male germ-cell nucleus
Parent terms: is a germ cell nucleus
